Regulator: MNT (MAX network transcriptional repressor)
Organism: Homo sapiens
Source: RegNetwork

Targets (5):
HMGB1, MAX, MLX, MNT, SIN3A
